Gene list: MED8-AS1
Species: Homo sapiens
Database: Enrichr library lncHUB lncRNA Co-Expression
Set type: genes whose expression correlates most with the named gene across public RNA-seq samples
Resource: https://amp.pharm.mssm.edu/lnchub/

Genes (100):
ABT1 AK2 ATAD3A AURKA AVEN B4GALT2 BAK1 BCL2L12 C11orf24 C14orf39 C1orf174 CCNB1 CDC20 CDCA8 CDKN3 CENPI CKAP2L CLP1 COA7 CTPS1 DEPDC1 DPH2 EBNA1BP2 EIF2B3 EIF3I
EIF5AL1 ELOVL1 GLRX3 GNAI3 KCMF1 KIF23 KIF2C KIF4A KIF4B KTI12 LRR1 LRRC42 LRRC59 LSM10 MAGOH MCTS2 MED8 MELK MLX MRPL37 MRTO4 NIP7 NOP14 NRBF2 NRDC
NUP37 PGAM5 PLK1 PNO1 POC1A PPIAL4A PPIAL4D PPIAL4E PPIAL4F PPIH PSMA5 PSMA7 PSMB2 PSMD14 RAB5IF RAMACL RCC1 RNASEH1 RNF19B RPEL1 RPF1 RPP40 RPS6KB2 RRAGC RRP36
RTCA SEC13 SHCBP1 SKA1 SLC9B1 SMIM12 SNRNP40 SPATA21 TAF12 TAF13 TFB2M TGIF2-RAB5IF TTC4 TUBA1C UBE2L5 UMPS UTP11 WDR4 YARS1 YIF1A YRDC ZDHHC18 ZHX1-C8orf76 ZNF598 ZPR1
